negative regulation of DNA binding
Homo sapiens, miEAA, miRPathDB GO Biological process mature

microRNAs (8):
hsa-miR-4720-3p, hsa-miR-3150a-3p, hsa-miR-3175, hsa-miR-196b-5p, hsa-miR-6763-5p, hsa-miR-4804-3p, hsa-miR-203a-3p, hsa-miR-145-5p
